TTC28-AS1
Homo sapiens, Enrichr library lncHUB lncRNA Co-Expression

Set type: genes whose expression correlates most with the named gene across public RNA-seq samples
Resource: https://amp.pharm.mssm.edu/lnchub/

Genes (100):
- NEURL4 (neuralized E3 ubiquitin protein ligase 4)
- RUFY3 (RUN and FYVE domain containing 3)
- ADAM22 (ADAM metallopeptidase domain 22)
- CLK4 (CDC like kinase 4)
- ZFP2 (ZFP2 zinc finger protein)
- PLA2G6 (phospholipase A2 group VI)
- DISP3 (dispatched RND transporter family member 3)
- DSCAML1 (DS cell adhesion molecule like 1)
- OLIG1 (oligodendrocyte transcription factor 1)
- SMIM45 (small integral membrane protein 45)
- ZNF248 (zinc finger protein 248)
- ARK2C (arkadia (RNF111) C-terminal like ring finger ubiquitin ligase 2C)
- PRR3 (proline rich 3)
- FXYD6 (FXYD domain containing ion transport regulator 6)
- RNF215 (ring finger protein 215)
- FCHSD2 (FCH and double SH3 domains 2)
- NRXN2 (neurexin 2)
- KPNA5 (karyopherin subunit alpha 5)
- SUGP2 (SURP and G-patch domain containing 2)
- NPIPA1 (nuclear pore complex interacting protein family member A1)
- RFTN2 (raftlin family member 2)
- GALNT13 (polypeptide N-acetylgalactosaminyltransferase 13)
- ICA1L (islet cell autoantigen 1 like)
- EIF4ENIF1 (eukaryotic translation initiation factor 4E nuclear import factor 1)
- APBB3 (amyloid beta precursor protein binding family B member 3)
- METAP1D (methionyl aminopeptidase type 1D, mitochondrial)
- FAM181B (family with sequence similarity 181 member B)
- NPIPA2 (nuclear pore complex interacting protein family member A2)
- SOX8 (SRY-box transcription factor 8)
- NLGN2 (neuroligin 2)
- ZNF853 (zinc finger protein 853)
- ARHGAP33 (Rho GTPase activating protein 33)
- POMT1 (protein O-mannosyltransferase 1)
- FAM184B (family with sequence similarity 184 member B)
- CLCN6 (Cl-/H+ antiporter 6)
- APC2 (APC regulator of Wnt signaling pathway 2)
- PURG (purine rich element binding protein G)
- OLIG2 (oligodendrocyte transcription factor 2)
- ZNF821 (zinc finger protein 821)
- TTC28 (tetratricopeptide repeat domain 28)
- ZNF862 (zinc finger protein 862)
- DCAKD (dephospho-CoA kinase domain containing)
- ZNF471 (zinc finger protein 471)
- ZNF84 (zinc finger protein 84)
- PHYHIPL (phytanoyl-CoA 2-hydroxylase interacting protein like)
- POU6F1 (POU class 6 homeobox 1)
- MATCAP1 (microtubule associated tyrosine carboxypeptidase 1)
- ZMAT1 (zinc finger matrin-type 1)
- PPP1R3E (protein phosphatase 1 regulatory subunit 3E)
- NPIPA9 (nuclear pore complex interacting protein family member A9)
- ZNF337 (zinc finger protein 337)
- ZDHHC17 (zDHHC palmitoyltransferase 17)
- TNRC6C (trinucleotide repeat containing adaptor 6C)
- ZEB1 (zinc finger E-box binding homeobox 1)
- LUC7L (LUC7 like)
- DSCAM (DS cell adhesion molecule)
- YPEL1 (yippee like 1)
- GRIK4 (glutamate ionotropic receptor kainate type subunit 4)
- MTSS2 (MTSS I-BAR domain containing 2)
- GNAZ (G protein subunit alpha z)
- FAM168A (family with sequence similarity 168 member A)
- PHF21B (PHD finger protein 21B)
- RBM6 (RNA binding motif protein 6)
- EZH1 (enhancer of zeste 1 polycomb repressive complex 2 subunit)
- ZNF177 (zinc finger protein 177)
- GRIA4 (glutamate ionotropic receptor AMPA type subunit 4)
- ZNF711 (ZFX family zinc finger ZNF711)
- ADGRL3 (adhesion G protein-coupled receptor L3)
- PWWP3A (PWWP domain containing 3A, DNA repair factor)
- TUBGCP6 (tubulin gamma complex component 6)
- RBM4B (RNA binding motif protein 4B)
- CDKL3 (cyclin dependent kinase like 3)
- DNAJC18 (DnaJ heat shock protein family (Hsp40) member C18)
- FAM228B (family with sequence similarity 228 member B)
- THRA (thyroid hormone receptor alpha)
- SAFB2 (scaffold attachment factor B2)
- LRRC37B (leucine rich repeat containing 37B)
- GPR173 (G protein-coupled receptor 173)
- NCAM1 (neural cell adhesion molecule 1)
- ZSCAN30 (zinc finger and SCAN domain containing 30)
- CDH20 (cadherin 20)
- ACAP3 (ArfGAP with coiled-coil, ankyrin repeat and PH domains 3)
- TAF1C (TATA-box binding protein associated factor, RNA polymerase I subunit C)
- TNK2 (tyrosine kinase non receptor 2)
- CASTOR3P (CASTOR family member 3, pseudogene)
- TSC1 (TSC complex subunit 1)
- ZNF559-ZNF177 (ZNF559-ZNF177 readthrough)
- TAB1 (TGF-beta activated kinase 1 (MAP3K7) binding protein 1)
- ATAT1 (alpha tubulin acetyltransferase 1)
- NPIPA8 (nuclear pore complex interacting protein family member A8)
- TRMT10B (tRNA methyltransferase 10B)
- ZNF554 (zinc finger protein 554)
- NPIPA7 (nuclear pore complex interacting protein family member A7)
- NPIPA3 (nuclear pore complex interacting protein family member A3)
- DCLK2 (doublecortin like kinase 2)
- DENND5A (DENN domain containing 5A)
- TLCD5 (TLC domain containing 5)
- HNRNPDL (heterogeneous nuclear ribonucleoprotein D like)
- NPIPA5 (nuclear pore complex interacting protein family member A5)
- KYAT1 (kynurenine aminotransferase 1)
